Organism: Danio rerio
Source: Alliance of Genome Resources disease annotations
Evidence codes: IEA electronic annotation

Associated genes (2):
- txnipa (thioredoxin interacting protein a): implicated via orthology, IEA based on Txnip (Mmu)
- txnipb (thioredoxin interacting protein b): implicated via orthology, IEA based on Txnip (Mmu)

Disease: Reye syndrome
A syndrome characterized by acute brain damage and liver function problems. It has been associated with aspirin consumption by children with viral illness, although it also occurs in the absence of aspirin use.
Identifier: DOID:14525
Synonyms: adult Reye's syndrome; Adult Reye Syndrome; Fatty Liver with Encephalopathy; Reye's Like Syndrome; Reye's syndrome; Reye Johnson Syndrome
Parent terms: is a syndrome; is a Metabolic Brain Diseases; is a steatotic liver disease
